primary ciliary dyskinesia 49
Rattus norvegicus, Rat Genome Database disease ontology annotations

A primary ciliary dyskinesia characterized by onset of recurrent respiratory infections, chronic cough, and bronchiectasis in early childhood due to defective ciliary clearance and male infertility due to defective flagellar morphology and function that has material basis in compound heterozygous mutation in the CFAP74 gene on chromosome 1p36. Situs abnormalities have not been reported.

Identifier: DOID:0070762
Synonyms: CFAP74-related condition; CILD49; primary ciliary dyskinesia-49 without situs inversus
Parent terms: is a autosomal recessive disease; is a primary ciliary dyskinesia
Evidence codes: ISO sequence orthology

Genes annotated directly (1):
- Cfap74 (cilia and flagella associated protein 74): ISO from OMIM; ISO from ClinVar PMID:25741868
